# Cerebellum (part 2 of 5)

Organism: Homo sapiens
Source: Enrichr library Jensen TISSUES
Set type: genes or proteins expressed in a tissue or cell type
Resource: http://tissues.jensenlab.org/

Genes, continued:
CTTN, CTTNBP2, CTTNBP2NL, CTU2, CTXN1, CUBN, CUEDC1, CUEDC2, CUL1, CUL2, CUL3, CUL4A, CUL4B, CUL5, CUL7, CUL9, CUTA, CUTC, CUX1, CUX2, CWC22, CWC25, CWC27, CWF19L1, CWF19L2,
CWH43, CX3CL1, CX3CR1, CXADR, CXCL1, CXCL11, CXCL12, CXCL13, CXCL14, CXCL16, CXCL2, CXCL3, CXCR1, CXCR5, CXCR6, CXorf38, CXorf58, CXorf65, CXorf66, CXXC1, CXXC4, CXXC5, CYB561, CYB561D1, CYB5A,
CYB5B, CYB5D1, CYB5D2, CYB5R1, CYB5R2, CYB5R3, CYB5R4, CYB5R5, CYBA, CYBB, CYBC1, CYBRD1, CYC1, CYCS, CYFIP1, CYFIP2, CYGB, CYLC1, CYLD, CYP11B2, CYP1A1, CYP1B1, CYP20A1, CYP24A1, CYP26B1,
CYP27A1, CYP2A13, CYP2A7, CYP2B6, CYP2D6, CYP2E1, CYP2J2, CYP2R1, CYP2S1, CYP2U1, CYP2W1, CYP39A1, CYP46A1, CYP4F12, CYP4F2, CYP4X1, CYP4Z1, CYP51A1, CYP7B1, CYREN, CYRIA, CYRIB, CYSLTR1, CYSLTR2, CYSRT1,
CYSTM1, CYTH1, CYTH2, CYTH3, CYTIP, CYYR1, CZIB, D2HGDH, D3DNK7, DAAM1, DAAM2, DAB1, DAB2, DAB2IP, DACH1, DACH2, DACT1, DACT2, DAD1, DAG1, DAGLA, DAGLB, DALRD3, DAND5, DAO,
DAOA, DAP, DAP3, DAPK1, DAPK3, DAPL1, DARS1, DARS2, DAW1, DAXX, DAZAP1, DAZAP2, DBF4B, DBH, DBI, DBN1, DBNDD1, DBNDD2, DBNL, DBP, DBR1, DBT, DCAF1, DCAF10, DCAF11,
DCAF12, DCAF12L1, DCAF12L2, DCAF13, DCAF15, DCAF16, DCAF17, DCAF4L1, DCAF5, DCAF6, DCAF7, DCAF8, DCAF8L1, DCAKD, DCBLD1, DCBLD2, DCC, DCDC1, DCDC2, DCDC2C, DCHS1, DCK, DCLK1, DCLK2, DCLK3,
DCLRE1A, DCLRE1B, DCLRE1C, DCN, DCP1B, DCP2, DCPH1, DCPS, DCST1, DCT, DCTD, DCTN1, DCTN2, DCTN3, DCTN4, DCTN5, DCTN6, DCTPP1, DCUN1D1, DCUN1D2, DCUN1D3, DCUN1D4, DCUN1D5, DCXR, DDA1,
DDAH1, DDAH2, DDB1, DDB2, DDC, DDHD1, DDHD2, DDI2, DDIAS, DDIT3, DDIT4, DDIT4L, DDO, DDOST, DDR1, DDR2, DDRGK1, DDT, DDX1, DDX10, DDX17, DDX18, DDX19A, DDX19B, DDX20,
DDX21, DDX23, DDX24, DDX25, DDX27, DDX28, DDX31, DDX39A, DDX39B, DDX3X, DDX3Y, DDX4, DDX41, DDX42, DDX43, DDX46, DDX47, DDX49, DDX5, DDX50, DDX52, DDX53, DDX54, DDX55, DDX56,
DDX59, DDX6, DEAF1, DECR1, DECR2, DEDD, DEDD2, DEF8, DEFB104B, DEFB107B, DEFB108B, DEFB110, DEFB112, DEFB113, DEFB114, DEFB119, DEFB121, DEFB125, DEFB129, DEFB131A, DEFB132, DEFB133, DEGS1, DEK, DELE1,
DEMA1, DENND10, DENND1A, DENND1B, DENND2A, DENND2B, DENND2C, DENND2D, DENND3, DENND4A, DENND4B, DENND4C, DENND5A, DENND5B, DENND6A, DENND6B, DENR, DEPDC1, DEPDC1B, DEPDC5, DEPDC7, DEPP1, DEPTOR, DERL1, DERL2,
DERL3, DES, DESI2, DET1, DEUP1, DEXI, DFFA, DFFB, DGAT1, DGAT2, DGAT2L6, DGCR2, DGCR6, DGCR6L, DGCR8, DGKA, DGKD, DGKE, DGKG, DGKH, DGKI, DGKQ, DGKZ, DGLUCY, DGUOK,
DHAS1, DHCR24, DHCR7, DHDDS, DHFR, DHFR2, DHH, DHODH, DHPS, DHRS1, DHRS11, DHRS12, DHRS13, DHRS2, DHRS3, DHRS4, DHRS7, DHRS7B, DHRS9, DHRSX, DHTKD1, DHX15, DHX16, DHX29, DHX30,
DHX32, DHX33, DHX34, DHX35, DHX36, DHX37, DHX38, DHX40, DHX57, DHX58, DHX8, DHX9, DIABLO, DIAPH1, DIAPH2, DIAPH3, DICER1, DIDO1, DIMT1, DIO2, DIP2B, DIP2C, DIP2C-AS1, DIPK1A, DIPK1B,
DIPK1C, DIPK2A, DIPK2B, DIRAS1, DIRAS2, DIRAS3, DIRC1, DIS3, DIS3L, DIS3L2, DISC1, DISP2, DISP3, DIXDC1, DKC1, DKFZP666M039, DKFZP779J2370, DKK1, DKK2, DKK3, DKK4, DLAT, DLC1, DLD, DLEC1,
DLEU1, DLG1, DLG2, DLG3, DLG4, DLG5, DLGAP1, DLGAP2, DLGAP3, DLGAP4, DLGAP5, DLK1, DLK2, DLL3, DLL4, DLST, DLX1, DLX2, DLX3, DLX4, DLX5, DMAC1, DMAC2, DMAC2L, DMAP1,
DMBX1, DMC1, DMD, DMGDH, DMKN, DMP1, DMPK, DMRT2, DMRT3, DMRTA1, DMRTA2, DMRTB1, DMRTC1B, DMRTC2, DMTF1, DMTN, DMWD, DMXL1, DMXL2, DNA2, DNAAF1, DNAAF10, DNAAF11, DNAAF2, DNAAF5,
DNAAF9, DNAH1, DNAH10, DNAH14, DNAH17, DNAH3, DNAH6, DNAH7, DNAH8, DNAI3, DNAI4, DNAI7, DNAJA1, DNAJA2, DNAJA3, DNAJA4, DNAJB1, DNAJB11, DNAJB12, DNAJB14, DNAJB2, DNAJB4, DNAJB5, DNAJB6, DNAJB7,
DNAJB9, DNAJC1, DNAJC10, DNAJC11, DNAJC12, DNAJC13, DNAJC14, DNAJC15, DNAJC16, DNAJC17, DNAJC18, DNAJC19, DNAJC2, DNAJC21, DNAJC24, DNAJC27, DNAJC28, DNAJC3, DNAJC30, DNAJC4, DNAJC5, DNAJC6, DNAJC7, DNAJC8, DNAJC9,
DNAL4, DNALI1, DNASE1, DNASE1L1, DNASE1L2, DNASE1L3, DNASE2, DNER, DNM1, DNM1L, DNM2, DNM3, DNMBP, DNMT1, DNMT3A, DNMT3B, DNMT3L, DNPEP, DNPH1, DNTTIP1, DNTTIP2, DOC2B, DOCK1, DOCK11, DOCK2,
DOCK3, DOCK5, DOCK6, DOCK7, DOCK8, DOCK8-AS1, DOCK9, DOHH, DOK1, DOK4, DOK6, DOK7, DOLPP1, DONSON, DOP1A, DOP1B, DORIP1, DPAGT1, DPCD, DPEP2, DPF1, DPF2, DPF3, DPH1, DPH2,
DPH5, DPH6, DPH7, DPM1, DPM2, DPM3, DPP10, DPP6, DPP7, DPP8, DPP9, DPPA2, DPPA4, DPY19L1, DPY19L2, DPY19L3, DPY19L4, DPY30, DPYSL2, DPYSL3, DPYSL4, DPYSL5, DQX1, DR1, DRAM1,
DRAM2, DRAP1, DRAXIN, DRC1, DRC10, DRC11, DRC12, DRC2, DRC3, DRC4, DRC5, DRC7, DRC8, DRD1, DRD4, DRD5, DRG1, DRG2, DRICH1, DROSHA, DSC2, DSC3, DSCAM, DSCAML1, DSCC1,
DSCR4, DSCR8, DSE, DSEL, DSG1, DSG2, DSG3, DSN1, DSPP, DST, DSTN, DSTYK, DTD1, DTD2, DTHD1, DTNA, DTNB, DTNBP1, DTWD1, DTWD2, DTX1, DTX3, DTX3L, DTX4, DTYMK,
DUOX1, DUOX2, DUOXA1, DUOXA2, DUS1L, DUS2, DUS3L, DUS4L, DUSP1, DUSP10, DUSP11, DUSP12, DUSP13B, DUSP14, DUSP15, DUSP16, DUSP18, DUSP22, DUSP26, DUSP28, DUSP29, DUSP3, DUSP5, DUSP6, DUSP7,
DUSP8, DUSP9, DUT, DUXB, DVL1, DVL2, DVL3, DXO, DYDC1, DYDC2, DYM, DYNC1H1, DYNC1I1, DYNC1I2, DYNC1LI1, DYNC1LI2, DYNC2H1, DYNC2I1, DYNC2I2, DYNC2LI1, DYNLL1, DYNLL2, DYNLRB1, DYNLRB2, DYNLT2,
DYNLT2B, DYNLT3, DYRK1A, DYRK1B, DYRK2, DYRK4, DYSF, DZANK1, DZIP1, DZIP1L, DZIP3, E2F1, E2F2, E2F4, E4F1, E7EN36, E7ENT1, E7EPV4, E7EQL1, E7EQU4, E9PAM4, E9PJI5, E9PPY9, EAF1, EAF2,
EAPP, EARS2, EBAG9, EBF1, EBF2, EBF4, EBI3, EBNA1BP2, EBP, EBPL, ECD, ECE1, ECE2, ECEL1, ECH1, ECHDC1, ECHDC2, ECHDC3, ECHS1, ECI1, ECI2, ECM1, ECM2, ECPAS, ECRG4,
ECSIT, ECT2L, EDA, EDAR, EDARADD, EDC3, EDC4, EDEM1, EDEM2, EDEM3, EDF1, EDIL3, EDN1, EDN3, EDNRA, EDNRB, EDRF1, EEA1, EED, EEF1A1, EEF1A2, EEF1AKMT1, EEF1AKMT2, EEF1AKMT3, EEF1B2,
EEF1D, EEF1E1, EEF2, EEF2KMT, EEFSEC, EEIG1, EEIG2, EFCAB10, EFCAB12, EFCAB13, EFCAB14, EFCAB3, EFCAB5, EFCAB6, EFCAB7, EFCAB8, EFCC1, EFEMP1, EFEMP2, EFHC1, EFHC2, EFHD1, EFHD2, EFL1, EFNA1,
EFNA2, EFNA4, EFNA5, EFNB1, EFNB2, EFR3A, EFR3B, EFS, EFTUD2, EGF, EGFL7, EGFL8, EGFLAM, EGFR, EGLN1, EGLN3, EGR1, EGR3, EGR4, EHBP1, EHD1, EHD2, EHD3, EHF, EHHADH,
EHMT2, EI24, EID2, EID2B, EIF1, EIF1AD, EIF1AX, EIF1AY, EIF1B, EIF2A, EIF2AK1, EIF2AK2, EIF2AK3, EIF2AK4, EIF2B1, EIF2B2, EIF2B3, EIF2B4, EIF2B5, EIF2D, EIF2S1, EIF2S2, EIF2S3, EIF3A, EIF3B,
EIF3C, EIF3CL, EIF3D, EIF3E, EIF3F, EIF3G, EIF3H, EIF3I, EIF3J, EIF3K, EIF3L, EIF3M, EIF4A1, EIF4A2, EIF4A3, EIF4B, EIF4E, EIF4E1B, EIF4E2, EIF4E3, EIF4EBP1, EIF4EBP2, EIF4EBP3, EIF4ENIF1, EIF4G1,
EIF4G2, EIF4G3, EIF4H, EIF5, EIF5A, EIF5A2, EIF5B, EIF6, EIPR1, ELAC1, ELAC2, ELAPOR1, ELAPOR2, ELAVL1, ELAVL2, ELAVL3, ELAVL4, ELF1, ELF2, ELF3, ELFN2, ELK1, ELK3, ELK4, ELL,
ELL2, ELL3, ELMO1, ELMO2, ELMO3, ELMOD1, ELMOD2, ELMOD3, ELN, ELOA, ELOA2, ELOA3BP, ELOA3P, ELOB, ELOC, ELOF1, ELOVL1, ELOVL2, ELOVL3, ELOVL4, ELOVL5, ELOVL6, ELOVL7, ELP1, ELP2,
ELP3, ELP4, ELP5, EMC1, EMC10, EMC2, EMC3, EMC4, EMC6, EMC7, EMC8, EMC9, EMCN, EMD, EME1, EME2, EMID1, EMILIN1, EMILIN2, EMILIN3, EML1, EML2, EML3, EML4, EML5,
EML6, EMP2, EMP3, EMSY, EMX1, EN1, EN2, ENAH, ENC1, ENDOD1, ENDOG, ENG, ENGASE, ENHO, ENKD1, ENKUR, ENO1, ENO2, ENO3, ENO4, ENOPH1, ENOSF1, ENPEP, ENPP2, ENPP4,
ENPP5, ENPP6, ENPP7, ENSA, ENTHD1, ENTPD2, ENTPD3, ENTPD4, ENTPD5, ENTPD6, ENTPD7, ENTPD8, ENTR1, ENTREP1, ENTREP2, ENTREP3, ENY2, EOGT, EOLA1, EOMES, EP300, EP400, EPAS1, EPB41, EPB41L1,
EPB41L2, EPB41L3, EPB41L4A, EPB41L4B, EPB41L5, EPC1, EPC2, EPCAM, EPCIP, EPDR1, EPG5, EPHA1, EPHA10, EPHA2, EPHA3, EPHA4, EPHA5, EPHA6, EPHA7, EPHA8, EPHB1, EPHB2, EPHB3, EPHB4, EPHX1,
EPHX2, EPHX3, EPHX4, EPM2AIP1, EPN1, EPN2, EPN3, EPO, EPRS1, EPS15, EPS15L1, EPS8, EPS8L1, EPS8L2, EPSTI1, EPYC, ERAL1, ERAP1, ERAP2, ERBB2, ERBB3, ERBB4, ERBIN, ERC1, ERC2,
ERCC1, ERCC2, ERCC3, ERCC4, ERCC5, ERCC6L, ERCC6L2, EREG, ERF, ERG, ERG28, ERGIC1, ERGIC2, ERGIC3, ERH, ERI1, ERI2, ERI3, ERICH1, ERICH2, ERICH3, ERICH5, ERICH6B, ERLEC1, ERLIN1,
ERLIN2, ERMAP, ERMARD, ERMN, ERMP1, ERN1, ERN2, ERO1A, ERO1B, ERP29, ERP44, ERRFI1, ERV3-1, ERVFRD-1, ESAM, ESCO1, ESCO2, ESD, ESF1, ESM1, ESPL1, ESPN, ESPNL, ESR1, ESR2,
ESRP1, ESRP2, ESRRA, ESRRG, ESS2, ESYT1, ESYT2, ESYT3, ETAA1, ETF1, ETFA, ETFB, ETFBKMT, ETFDH, ETFRF1, ETHE1, ETNK1, ETNK2, ETNPPL, ETS2, ETV1, ETV3, ETV4, ETV5, ETV7,
EVA1A, EVA1B, EVA1C, EVC, EVC2, EVI2A, EVI2B, EVI5, EVI5L, EVL, EVPL, EVX2, EWSR1, EXD1, EXD2, EXO5, EXOC1, EXOC2, EXOC3, EXOC3-AS1, EXOC3L1, EXOC3L2, EXOC4, EXOC5, EXOC6,
EXOC6B, EXOC7, EXOC8, EXOG, EXOSC1, EXOSC10, EXOSC2, EXOSC3, EXOSC4, EXOSC6, EXOSC7, EXOSC8, EXOSC9, EXPH5, EXT1, EXT2, EXTL1, EXTL2, EXTL3, EYA2, EYA3, EYA4, EYS, EZH1, EZH2,
EZR, F11R, F13B, F2, F2R, F2RL1, F3, F5, F5H2M6, F5H5A5, F5H7K9, F5H898, F7, F8, F8A1, F8A2, F8WDT6, FA2H, FAABTP, FAAH, FAAP100, FAAP20, FAAP24, FABP3, FABP5,
FABP6, FABP7, FADD, FADS1, FADS2, FADS3, FAF1, FAF2, FAH, FAHD1, FAHD2A, FAHD2B, FAIM, FAIM2, FAM107A, FAM107B, FAM110B, FAM110C, FAM111A, FAM111B, FAM114A2, FAM117A, FAM117B, FAM120A, FAM120AOS,
FAM120B, FAM120C, FAM124A, FAM131A, FAM131B, FAM133A, FAM135A, FAM135B, FAM13A, FAM13B, FAM13C, FAM149A, FAM149B1, FAM151A, FAM151B, FAM153A, FAM153B, FAM153CP, FAM156A, FAM161B, FAM162A, FAM162B, FAM163A, FAM167A, FAM167A-AS1,
FAM167B, FAM168A, FAM169A, FAM169BP, FAM170A, FAM170B, FAM171A1, FAM171A2, FAM171B, FAM174A, FAM174B, FAM174C, FAM177A1, FAM178B, FAM180A, FAM180B, FAM181A, FAM181B, FAM182B, FAM184A, FAM184B, FAM185A, FAM186A, FAM186B, FAM187B,
FAM193A, FAM193B, FAM194C, FAM199X, FAM204A, FAM209A, FAM20B, FAM20C, FAM216A, FAM216B, FAM217A, FAM217B, FAM219A, FAM219B, FAM21D, FAM220A, FAM221A, FAM221B, FAM222A, FAM222B, FAM227A, FAM227B, FAM229B, FAM234A, FAM234B,
FAM241A, FAM241B, FAM24A, FAM24B, FAM25G, FAM27B, FAM27C, FAM32A, FAM3A, FAM3B, FAM3C, FAM3D, FAM47A, FAM47B, FAM47E, FAM50A, FAM50B, FAM53A, FAM53B, FAM53C, FAM76A, FAM76B, FAM78A, FAM78B, FAM81A,
FAM81B, FAM86B1, FAM86B2, FAM86C1P, FAM89A, FAM89B, FAM8A1, FAM90A1, FAM91A1, FAM9A, FAM9B, FAN1, FANCB, FANCC, FANCE, FANCF, FANCG, FANCI, FANCL, FANK1, FAP, FAR1, FAR2, FARP1, FARP2,
FARS2, FARSA, FARSB, FAS, FASN, FASTK, FASTKD1, FASTKD2, FASTKD3, FASTKD4, FASTKD5, FAT1, FAT2, FAT3, FAT4, FATE1, FAU, FAXC, FAXDC2, FBH1, FBL, FBLIM1, FBLN1, FBLN2, FBLN7,
FBN3, FBP1, FBP2, FBRS, FBRSL1, FBXL12, FBXL13, FBXL14, FBXL15, FBXL16, FBXL17, FBXL18, FBXL19, FBXL2, FBXL20, FBXL22, FBXL3, FBXL4, FBXL5, FBXL7, FBXL8, FBXO11, FBXO16, FBXO2, FBXO21,
FBXO22, FBXO25, FBXO27, FBXO28, FBXO3, FBXO30, FBXO31, FBXO33, FBXO34, FBXO38, FBXO41, FBXO42, FBXO43, FBXO44, FBXO45, FBXO46, FBXO5, FBXO6, FBXO7, FBXO8, FBXO9, FBXW10, FBXW10B, FBXW11, FBXW2,
FBXW4, FBXW5, FBXW7, FBXW8, FBXW9, FCAR, FCER1A, FCER1G, FCER2, FCF1, FCGR2A, FCGR2B, FCGR3A, FCGRT, FCHO1, FCHO2, FCHSD1, FCHSD2, FCMR, FCN1, FCRL2, FCRL3, FCRL4, FCRL5, FCRLB,
FCSK, FDFT1, FDPS, FDX1, FDXR, FECH, FEM1A, FEM1B, FEM1C, FEN1, FER, FER1L6, FERD3L, FERMT1, FERMT2, FERMT3, FERRY3, FES, FEZ1, FEZ2, FEZF2, FFAR3, FFAR4, FGB, FGD1,
FGD3, FGD4, FGD5, FGD6, FGF1, FGF10, FGF12, FGF13, FGF14, FGF17, FGF19, FGF2, FGF20, FGF23, FGF3, FGF5, FGF9, FGFBP2, FGFR1, FGFR1OP2, FGFR2, FGFR3, FGFR4, FGFRL1, FGGY,
FGL1, FGL2, FGR, FH, FHAD1, FHDC1, FHIP1A, FHIP1B, FHIP2A, FHIP2B, FHIT, FHL1, FHL2, FHL5, FHOD1, FHOD3, FIBCD1, FIBIN, FIBP, FICD, FIG4, FIGN, FIGNL1, FILIP1L, FIMP1,
FIP1L1, FIRRM, FIS1, FITM1, FITM2, FJX1, FKBP10, FKBP14, FKBP15, FKBP1A, FKBP1B, FKBP1C, FKBP2, FKBP3, FKBP4, FKBP5, FKBP6, FKBP7, FKBP8, FKBP9, FKRP, FKSG49, FKTN, FLACC1, FLAD1,
FLCN, FLG, FLG2, FLII, FLJ22184, FLNA, FLNB, FLNC, FLOT1, FLOT2, FLRT1, FLRT2, FLRT3, FLT1, FLT3, FLT3LG, FLVCR1, FLVCR2, FLYWCH1, FLYWCH2, FMC1, FMN1, FMN2, FMNL1, FMNL2,
FMNL3, FMO1, FMO2, FMO3, FMO4, FMO5, FMOD, FMR1, FN1, FN3K, FN3KRP, FNBP1, FNBP1L, FNBP4, FNDC1, FNDC11, FNDC3A, FNDC3B, FNDC4, FNDC5, FNDC7, FNDC9, FNIP1, FNIP2, FNTA,
FOCAD, FOLH1, FOLR1, FOLR2, FOS, FOSB, FOSL1, FOSL2, FOXA1, FOXA3, FOXC1, FOXC2, FOXD3, FOXD4, FOXD4L1, FOXD4L3, FOXD4L4, FOXD4L5, FOXD4L6, FOXF1, FOXH1, FOXI1, FOXJ1, FOXJ2, FOXJ3,
FOXK2, FOXL1, FOXM1, FOXN1, FOXN2, FOXN3, FOXN4, FOXO1, FOXO3, FOXO4, FOXP1, FOXP2, FOXP3, FOXP4, FOXQ1, FOXRED1, FOXRED2, FOXS1, FPGS, FPR2, FRA10AC1, FRAS1, FRAT1, FRAT2, FREM1,
FREM2, FREM3, FRG1, FRG2, FRG2B, FRG2C, FRK, FRMD1, FRMD3, FRMD4A, FRMD4B, FRMD5, FRMD6, FRMD7, FRMD8, FRMPD1, FRMPD3, FRMPD4, FRRS1, FRRS1L, FRS2, FRS3, FRY, FRYL, FSAF1,
FSCB, FSCN1, FSD1, FSD1L, FSD2, FSIP1, FSIP2, FST, FSTL1, FSTL3, FSTL4, FSTL5, FTCD, FTH1, FTL, FTMT, FTO, FTSJ1, FTSJ3, FUBP1, FUBP3, FUCA2, FUNDC1, FUOM, FURIN,
FUS, FUT1, FUT2, FUT3, FUT4, FUT5, FUT6, FUT7, FUT8, FUT9, FUZ, FXN, FXR1, FXR2, FXYD1, FXYD2, FXYD3, FXYD4, FXYD5, FXYD6, FYB1, FYB2, FYCO1, FYN, FYRD1,
FYTTD1, FZD1, FZD10, FZD3, FZD4, FZD5, FZD6, FZD7, FZD8, FZR1, G2E3, G3BP1, G3BP2, G5E9X9, G6PC1, G6PC3, G6PD, GAA, GAB1, GAB2, GAB3, GAB4, GABARAP, GABARAPL2, GABARAPL3,
GABBR1, GABBR2, GABPA, GABPB1, GABPB2, GABRA1, GABRA2, GABRA3, GABRA4, GABRA5, GABRA6, GABRB1, GABRB2, GABRB3, GABRD, GABRE, GABRG1, GABRG2, GABRG3, GABRP, GABRQ, GABRR2, GAD1, GAD2, GADD45A,
GADD45B, GADD45G, GADD45GIP1, GADL1, GAK, GAL, GAL3ST3, GAL3ST4, GALC, GALE, GALK1, GALK2, GALM, GALNS, GALNT1, GALNT10, GALNT11, GALNT12, GALNT13, GALNT14, GALNT15, GALNT16, GALNT17, GALNT18, GALNT2,
GALNT3, GALNT5, GALNT6, GALNT7, GALNT8, GALNT9, GALNTL5, GALNTL6, GALP, GALR2, GALT, GAMT, GAN, GANAB, GANC, GAP43, GAPDH, GAPT, GAPVD1, GAR1, GAREM1, GAREM2, GARIN1A, GARIN1B, GARIN2,
GARIN4, GARIN5A, GARIN5B, GARIN6, GARNL3, GARRE1, GARS1, GART, GAS1, GAS2, GAS2L1, GAS2L2, GAS2L3, GAS6, GAS7, GASK1A, GASK1B, GATA1, GATA2, GATA3, GATA4, GATA6, GATAD1, GATAD2A, GATAD2B,
GATB, GATC, GATD1, GATD3, GATM, GBA1, GBA2, GBE1, GBF1, GBGT1, GBP2, GBP3, GBP4, GBP5, GBP7, GBX1, GBX2, GC, GCA, GCAT, GCC1, GCC2, GCDH, GCFC2, GCG,
GCHFR, GCK, GCKR, GCLC, GCLM, GCM2, GCN1, GCNT1, GCNT2, GCNT4, GCNT7, GCOM1, GCSAM, GCSAML, GCSH, GDAP1, GDAP1L1, GDAP2, GDE1, GDF10, GDF11, GDF5, GDI1, GDI2, GDNF,
GDPD1, GDPD2, GDPD4, GDPD5, GDPGP1, GEM, GEMIN2, GEMIN4, GEMIN5, GEMIN6, GEMIN7, GEMIN8, GEN1, GET1, GET3, GET4, GFAP, GFER, GFI1, GFI1B, GFM1, GFM2, GFOD1, GFOD2, GFPT2,
GFRA2, GFRA3, GFRA4, GFRAL, GFUS, GGA1, GGA2, GGA3, GGACT, GGCT, GGCX, GGH, GGNBP1, GGNBP2, GGPS1, GGT5, GGT6, GGT7, GGTLC2, GH2, GHDC, GHITM, GID4, GID8, GIGYF1,
GIGYF2, GIMAP1, GIMAP2, GIMAP4, GIMAP5, GIMAP6, GIMAP7, GIMAP8, GINM1, GINS1, GINS2, GINS3, GINS4, GIPC1, GIPC3, GIT1, GIT2, GJA1, GJA10, GJA4, GJA5, GJA9, GJB1, GJB5, GJB6,
GJC1, GJC2, GJC3, GJD2, GJD4, GK, GK5, GKAP1, GLA, GLB1, GLB1L2, GLCCI1, GLCE, GLDC, GLDN, GLE1, GLG1, GLI1, GLI2, GLI3, GLIPR1, GLIPR1L1, GLIPR1L2, GLIPR2, GLIS1,
GLIS2, GLIS3, GLMN, GLMP, GLO1, GLOD4, GLOD5, GLP1R, GLP2R, GLRA2, GLRB, GLRX, GLRX2, GLRX3, GLRX5, GLS, GLS2, GLT1D1, GLT6D1, GLT8D1, GLT8D2, GLTP, GLUD1, GLUD2, GLUL,
GLYATL3, GLYCTK, GLYR1, GM2A, GMCL1, GMDS, GMEB1, GMEB2, GMFB, GMFG, GMIP, GMNC, GMNN, GMPPA, GMPPB, GMPR, GMPR2, GMPS, GNA11, GNA12, GNA13, GNA14, GNAI1, GNAI2, GNAI3,
GNAL, GNAO1, GNAQ, GNAS, GNAT2, GNAZ, GNB1, GNB1L, GNB2, GNB3, GNB4, GNB5, GNE, GNG10, GNG12, GNG13, GNG2, GNG3, GNG5, GNG5B, GNG7, GNL1, GNL2, GNL3, GNL3L,
GNMT, GNPAT, GNPDA1, GNPDA2, GNPTAB, GNPTG, GNRH1, GNRH2, GNRHR2, GNS, GOLGA1, GOLGA2, GOLGA3, GOLGA4, GOLGA5, GOLGA6A, GOLGA6B, GOLGA6C, GOLGA6D, GOLGA6L9, GOLGA7, GOLGA7B, GOLGB1, GOLIM4, GOLM1,
GOLM2, GOLPH3, GOLPH3L, GOLT1B, GON4L, GON7, GOPC, GORAB, GORASP1, GORASP2, GOSR1, GOSR2, GOT1, GOT1L1, GOT2, GP1BB, GP6, GPAA1, GPALPP1, GPAM, GPAT2, GPAT3, GPAT4, GPATCH1, GPATCH11,
GPATCH2, GPATCH2L, GPATCH3, GPATCH4, GPATCH8, GPBP1, GPBP1L1, GPC1, GPC2, GPC3, GPC4, GPC5, GPC6, GPCPD1, GPD1, GPD1L, GPD2, GPER1, GPHA2, GPHN, GPI, GPKOW, GPLD1, GPM6A, GPM6B,
GPN1, GPN2, GPN3, GPNMB, GPR101, GPR107, GPR108, GPR12, GPR132, GPR135, GPR137, GPR137B, GPR137C, GPR139, GPR141, GPR146, GPR149, GPR150, GPR152, GPR153, GPR155, GPR156, GPR158, GPR160, GPR161,
GPR17, GPR173, GPR174, GPR176, GPR179, GPR18, GPR180, GPR183, GPR19, GPR21, GPR22, GPR27, GPR3, GPR31, GPR34, GPR35, GPR37, GPR39, GPR4, GPR45, GPR50, GPR61, GPR62, GPR63, GPR75,
GPR78, GPR83, GPR84, GPR85, GPR88, GPRASP1, GPRASP2, GPRASP3, GPRC5A, GPRC5B, GPRC5C, GPRIN1, GPRIN2, GPRIN3, GPS1, GPS2, GPSM1, GPSM2, GPT, GPT2, GPX1, GPX2, GPX3, GPX4, GPX7,
GPX8, GRAMD1A, GRAMD1B, GRAMD1C, GRAMD2A, GRAMD2B, GRAMD4, GRAP2, GRAPL, GRB10, GRB14, GRB2, GRB7, GREB1, GREB1L, GREM2, GRHL1, GRHL2, GRHPR, GRIA1, GRIA2, GRIA3, GRIA4, GRID1, GRID2,
GRID2IP, GRIK1, GRIK1-AS2, GRIK2, GRIK3, GRIK5, GRIN1, GRIN2A, GRIN2C, GRIN2D, GRINA, GRIP1, GRIPAP1, GRK2, GRK3, GRK4, GRK5, GRK6, GRM1, GRM3, GRM4, GRM5, GRM6, GRM8, GRN,
GRP, GRPEL1, GRPEL2, GRPR, GRSF1, GRTP1, GRWD1, GRXCR1, GSAP, GSC2, GSDMA, GSDMB, GSDMC, GSDMD, GSDME, GSE1, GSG1, GSG1L, GSG1L2, GSK3A, GSK3B, GSKIP, GSN, GSPT1, GSPT2,
GSR, GSS, GSTA1, GSTA2, GSTA3, GSTA4, GSTA5, GSTCD, GSTK1, GSTM1, GSTM2, GSTM3, GSTM4, GSTM5, GSTO1, GSTP1, GSTT1, GSTT2, GSTT2B, GSTZ1, GSX1, GTF2A1, GTF2A2, GTF2B, GTF2E1,
GTF2E2, GTF2F1, GTF2F2, GTF2H1, GTF2H2, GTF2H3, GTF2H4, GTF2I, GTF2IRD1, GTF3A, GTF3C1, GTF3C2, GTF3C4, GTF3C5, GTF3C6, GTPBP1, GTPBP10, GTPBP2, GTPBP3, GTPBP4, GTPBP8, GTSF1, GTSF1L, GUCA1B, GUCA2A,
GUCD1, GUCY1A1, GUCY1A2, GUCY1B1, GUCY2C, GUCY2F, GUF1, GUK1, GULP1, GUSB, GXYLT1, GYG1, GYPC, GYS1, GZF1, H0Y5Z1, H0Y6Q5, H1-0, H1-1, H1-10, H1-2, H1-3, H1-4, H1-5, H1-7,
H1-8, H2AC1, H2AC12, H2AC14, H2AC17, H2AC19, H2AC20, H2AC21, H2AC25, H2AC6, H2AC7, H2AC8, H2AP, H2AX, H2AZ1, H2AZ2, H2BC1, H2BC11, H2BC12, H2BC13, H2BC14, H2BC15, H2BC17, H2BC18, H2BC21,
H2BC26, H2BC3, H2BC5, H2BC7, H2BC9, H2BW1, H2BW2, H3-3A, H3-3B, H3-4, H3-5, H3BPU6, H3BQZ7, H3C1, H3C10, H3C14, H3C15, H4C11, H4C13, H4C3, H4C7, H6PD, H7BYR5, HABP4, HACD1,
HACD2, HACD3, HACE1, HACL1, HADH, HADHA, HADHB, HAGH, HAGHL, HAL, HAND1, HAND2, HAO1, HAP1, HAPLN1, HAPLN3, HAPLN4, HAPSTR1, HARBI1, HARS1, HARS2, HAS1, HAS3, HASPIN, HAT1,
HAUS1, HAUS2, HAUS3, HAUS4, HAUS5, HAUS6, HAUS7, HAUS8, HAVCR2, HAX1, HBA1, HBA2, HBB, HBE1, HBEGF, HBG1, HBG2, HBP1, HBS1L, HCCS, HCFC1, HCFC1R1, HCFC2, HCK, HCLS1,
HCN1, HCN2, HCN3, HCRT, HCRTR1, HDAC1, HDAC10, HDAC11, HDAC2, HDAC3, HDAC4, HDAC5, HDAC6, HDAC7, HDAC8, HDAC9, HDC, HDDC2, HDDC3, HDGF, HDGFL1, HDGFL2, HDGFL3, HDHD2, HDHD3,
HDHD5, HDIP1, HDLBP, HDX, HEATR1, HEATR4, HEATR5A, HEATR5B, HEATR6, HEATR9, HEBP1, HEBP2, HECA, HECTD1, HECTD2, HECTD3, HECTD4, HECW1, HECW2, HEG1, HELLS, HELQ, HELT, HELZ, HEMGN,
HEMK1, HEMK2, HENMT1, HEPACAM, HEPACAM2, HEPH, HERC1, HERC2, HERC3, HERC4, HERC6, HERPUD1, HERPUD2, HES1, HES6, HESX1, HEXA, HEXB, HEXD, HEXIM1, HEXIM2, HEY1, HEY2, HFE, HFM1,
HGF, HGS, HGSNAT, HHAT, HHEX, HHIP, HHIPL2, HHLA2, HIBADH, HIBCH, HIC1, HIC2, HID1, HIF1A, HIF1AN, HIF3A, HIGD1A, HIGD1B, HIGD2A, HIGD2B, HIKESHI, HILPDA, HINFP, HINT1, HINT2,
HINT3, HIP1, HIP1R, HIPK1, HIPK2, HIPK3, HIPK4, HIRIP3, HIVEP1, HIVEP2, HIVEP3, HJURP, HJV, HK1, HK2, HK3, HKDC1, HLA-B, HLA-C, HLA-DMB, HLA-DPA1, HLA-DPB1, HLA-DQA2, HLA-DRA, HLA-E,
HLA-F, HLA-G, HLCS, HLF, HLTF, HLX, HM13, HMBOX1, HMCES, HMCN2, HMG20A, HMG20B, HMGA1, HMGA2, HMGB1, HMGB2, HMGB3, HMGCL, HMGCLL1, HMGCR, HMGCS1, HMGN1, HMGN2, HMGN3, HMGN4,
HMGN5, HMGXB3, HMGXB4, HMMR, HMOX1, HMOX2, HMX1, HMX2, HMX3, HNF1A, HNF1B, HNF4A, HNF4G, HNMT, HNRNPA0, HNRNPA1, HNRNPA2B1, HNRNPA3, HNRNPAB, HNRNPC, HNRNPD, HNRNPDL, HNRNPF, HNRNPH1, HNRNPH2,
HNRNPH3, HNRNPK, HNRNPL, HNRNPLL, HNRNPM, HNRNPR, HNRNPU, HNRNPUL1, HNRNPUL2, HOGA1, HOMER1, HOMER2, HOMER3, HOMEZ, HOOK1, HOOK2, HOOK3, HOPX, HORMAD1, HOXA11, HOXA3, HOXA4, HOXA5, HOXA6, HOXA7,
HOXA9, HOXB3, HOXB6, HOXB8, HOXB9, HOXC10, HOXC11, HOXC13, HOXC5, HOXC8, HOXD1, HOXD11, HOXD12, HOXD9, HP1BP3, HPCA, HPCAL1, HPCAL4, HPD, HPDL, HPF1, HPGD, HPGDS, HPN, HPRT1,
HPS1, HPS3, HPS4, HPS6, HPSE, HRAS, HRH1, HRH3, HRK, HRNR, HROB, HS2ST1, HS3ST1, HS3ST2, HS3ST4, HS3ST5, HS6ST1, HS6ST2, HS6ST3, HSBP1, HSCB, HSD11B2, HSD17B1, HSD17B10, HSD17B12,
HSD17B14, HSD17B2, HSD17B3, HSD17B4, HSD17B6, HSD17B7, HSD17B8, HSD3B1, HSD3B2, HSDL1, HSDL2, HSF1, HSF2, HSF4, HSF5, HSFX1, HSH2D, HSP90AA1, HSP90AB1, HSP90B1, HSPA12A, HSPA12B, HSPA13, HSPA14, HSPA1A,
HSPA1B, HSPA2, HSPA4, HSPA4L, HSPA5, HSPA6, HSPA8, HSPA9, HSPB1, HSPB2, HSPB6, HSPB8, HSPBAP1, HSPBP1, HSPD1, HSPE1, HSPG2, HSPH1, HTATIP2, HTATSF1, HTR1A, HTR1D, HTR1E, HTR2B, HTR2C,
HTR3B, HTR3C, HTR4, HTR5A, HTR6, HTR7, HTRA1, HTRA2, HTRA3, HTT, HUNK, HUS1, HUWE1, HVCN1, HYAL1, HYAL4, HYCC1, HYCC2, HYDIN, HYI, HYLS1, HYOU1, HYPK, I3L0A6, I3L0F6,
I3L0H9, IARS1, IARS2, IBA57-DT, IBTK, ICA1, ICA1L, ICAM1, ICAM2, ICAM3, ICAM5, ICE1, ICE2, ICMT, ICOS, ICOSLG, ID1, ID2, ID3, ID4, IDE, IDH1, IDH2, IDH3A, IDH3B,
IDH3G, IDI1, IDI2, IDNK, IDO1, IDS, IDUA, IER2, IER3IP1, IER5, IER5L, IFFO1, IFFO2, IFI16, IFI27, IFI27L2, IFI30, IFI35, IFI44, IFI44L, IFI6, IFIH1, IFIT1, IFIT3, IFIT5,
IFITM2, IFNA1, IFNA10, IFNA13, IFNA14, IFNA16, IFNA17, IFNA2, IFNA21, IFNA4, IFNA5, IFNA6, IFNA7, IFNA8, IFNAR1, IFNAR2, IFNB1, IFNE, IFNGR1, IFNGR2, IFNK, IFNLR1, IFRD1, IFRD2, IFT122,
IFT172, IFT20, IFT22, IFT25, IFT27, IFT38, IFT43, IFT46, IFT52, IFT54, IFT56, IFT57, IFT70A, IFT74, IFT80, IFT81, IFT88, IFTAP, IGBP1, IGDCC3, IGDCC4, IGF1R, IGF2, IGF2BP1, IGF2BP2,
IGF2BP2-AS1, IGF2BP3, IGF2R, IGFALS, IGFBP2, IGFBP3, IGFBP5, IGFBP6, IGFBP7, IGFL2, IGFLR1, IGHMBP2, IGLON5, IGSF1, IGSF10, IGSF11, IGSF21, IGSF22, IGSF23, IGSF3, IGSF5, IGSF8, IGSF9, IGSF9B, IHH,
IK, IKBIP, IKBKB, IKBKE, IKBKE-AS1, IKBKG, IKZF1, IKZF2, IKZF3, IKZF4, IKZF5, IL10, IL10RB, IL11RA, IL12A, IL12RB2, IL13, IL13RA1, IL15, IL15RA, IL16, IL17A, IL17D, IL17RA, IL17RB,
IL17RC, IL17RD, IL17RE, IL17REL, IL18, IL18BP, IL18R1, IL18RAP, IL1A, IL1R1, IL1R2, IL1RAPL1, IL1RAPL2, IL2, IL20, IL20RA, IL20RB, IL21R, IL22RA2, IL23A, IL24, IL25, IL27, IL2RG, IL32,
IL33, IL33R, IL36A, IL36B, IL36R, IL36RN, IL37, IL3RA, IL40, IL4I1, IL4R, IL5RA, IL6, IL6ST, IL7R, IL9, IL9R, ILDR1, ILDR2, ILF2, ILF3, ILK, ILKAP, ILRUN, IMMP1L,
IMMP2L, IMMT, IMP3, IMP4, IMPA1, IMPACT, IMPDH1, IMPDH2, INA, INAVA, INCA1, INCENP, INF2, ING1, ING2, ING3, ING4, ING5, INHA, INHBA, INHBB, INIP, INKA2, INO80B, INO80C,
INO80D, INO80E, INPP1, INPP4A, INPP4B, INPP5A, INPP5B, INPP5D, INPP5E, INPP5F, INPP5J, INPP5K, INPPL1, INSIG1, INSIG2, INSM1, INSM2, INSR, INSRR, INSYN2B, INTS1, INTS10, INTS11, INTS12, INTS13,
INTS14, INTS15, INTS2, INTS3, INTS4, INTS5, INTS6, INTS6L, INTS7, INTS8, INTU, INVS, IP6K1, IP6K2, IPCEF1, IPMK, IPO11, IPO13, IPO4, IPO5, IPO7, IPO8, IPO9, IPPK, IQCB1,
IQCC, IQCE, IQCF1, IQCF5, IQCH, IQCJ, IQCK, IQCN, IQGAP1, IQGAP2, IQGAP3, IQSEC1, IQSEC2, IQSEC3, IQUB, IRAG1, IRAG2, IRAK1, IRAK1BP1, IRAK2, IRAK3, IRAK4, IREB2, IRF1, IRF2
